# PR SEGMENT DURATION

Organism: Homo sapiens
Source: Enrichr library GWAS Catalog 2025
Set type: genes mapped to variants associated with a trait
Resource: https://www.ebi.ac.uk/gwas

Genes (12):
IL17D, MED13, LRCH1, CAV1, MEIS1, TBX3, SCN10A, MICU2, SCN5A, MET, ARHGAP24, EEF1AKMT1
